Phenotype: increased vegetative cell population growth (part 1 of 2)
Species: Schizosaccharomyces pombe
Database: PomBase single-locus phenotype annotations
Description: A cell growth phenotype in which vegetative cell population growth is increased relative to normal. Increased growth may reflect an increased growth rate (i.e. faster growth), growth that occurs to a greater extent than normal, or both.
Identifier: FYPO:0004557
Parent terms: is a increased cell population growth
Child terms with annotated genes: increased cell population growth rate on glucose carbon source (14); increased cell population growth on glycerol carbon source (374); increased cell population growth at high temperature (123); increased cell population growth on galactose carbon source (533); increased cell population growth on maltose carbon source (49); increased cell population growth on gluconate carbon source (2); increased cell population growth rate on fructose carbon source (1); increased vegetative cell population growth during nutrient starvation (4); increased cell population growth on sorbitol carbon source (1); increased vegetative cell population growth on lactate carbon source (1); increased cell population growth on cysteine nitrogen source (11); increased cell population growth on isoleucine nitrogen source (2); increased cell population growth on phenylalanine nitrogen source (2); increased cell population growth on proline nitrogen source (411); increased cell population growth on arginine nitrogen source (3); increased cell population growth on ammonium nitrogen source (30); increased cell population growth on glutamate nitrogen source (249); increased cell population growth on lysine nitrogen source (688); increased cell population growth on serine nitrogen source (298); increased cell population growth on sucrose carbon source (109); increased cell population growth on ethanol carbon source (343); increased cell population growth on lysine and serine nitrogen source (286); increased cell population growth on lysine and proline nitrogen source (631); increased cell population growth on fructose carbon source (62); increased cell population growth on xylose carbon source (330); increased cell population growth on mannitol carbon source (346); increased cell population growth on glycerol and galactose carbon source (185)
Further genes annotated only to more specific terms: 1403

Genes whose perturbation gives this phenotype (605):
- acb1 (acyl-coenzyme A binding protein): acb1delta (deletion, cell growth assay) PMID:37787768
- acl1: acl1delta (deletion, cell growth assay) PMID:37787768
- acp2 (F-actin-capping protein beta subunit acp2): acp2delta (deletion, cell growth assay) PMID:37787768
- ada1: ada1delta (deletion, cell growth assay) PMID:37787768
- ade3: ade3delta (deletion, cell growth assay) PMID:37787768
- ade7: ade7delta (deletion, cell growth assay) PMID:37787768
- adg1: adg1delta (deletion, cell growth assay) PMID:37787768
- adn2: adn2delta (deletion, cell growth assay) PMID:37787768
- aga1: aga1delta (deletion, cell growth assay) PMID:37787768
- agl1: agl1delta (deletion, cell growth assay) PMID:37787768
- agn1: agn1delta (deletion, cell growth assay) PMID:37787768
- ago1: ago1delta (deletion, cell growth assay) PMID:37787768
- alg12: alg12delta (deletion, cell growth assay) PMID:37787768
- alg6 (glucosyltransferase Alg6): alg6delta (deletion, cell growth assay) PMID:37787768
- alg8: alg8delta (deletion, cell growth assay) PMID:37787768
- alg9: alg9delta (deletion, cell growth assay) PMID:37787768
- amo1 (nuclear rim protein Amo1): amo1delta (deletion, cell growth assay) PMID:37787768
- ani2: ani2delta (deletion, cell growth assay) PMID:37787768
- ank1: ank1delta (deletion, cell growth assay) PMID:37787768
- arf6: arf6delta (deletion, cell growth assay) PMID:37787768
- arg1: arg1delta (deletion, cell growth assay) PMID:37787768
- arg41: arg41delta (deletion, cell growth assay) PMID:37787768
- arg5: arg5delta (deletion, cell growth assay) PMID:37787768
- arp42: arp42delta (deletion, cell growth assay) PMID:37787768
- arv1: arv1delta (deletion, cell growth assay) PMID:37787768
- asc1: asc1delta (deletion, cell growth assay) PMID:37787768
- ase1: ase1delta (deletion, cell growth assay) PMID:37787768
- ask1: ask1delta (deletion, cell growth assay) PMID:37787768
- asl1: asl1delta (deletion, cell growth assay) PMID:37787768
- atb2: atb2delta (deletion, cell growth assay) PMID:37787768
- atf1: atf1delta (deletion, cell growth assay) PMID:37787768
- atg101: atg101delta (deletion, cell growth assay) PMID:37787768
- atg1802: atg1802delta (deletion, cell growth assay) PMID:37787768
- atg24: atg24delta (deletion, cell growth assay) PMID:37787768
- atg43: atg43delta (deletion, cell growth assay) PMID:37787768
- atp12: atp12delta (deletion, cell growth assay) PMID:37787768
- atp17 (F0-ATPase subunit F): atp17delta (deletion, cell growth assay) PMID:37787768
- atp2 (F1F0 ATP synthase subunit beta): atp2delta (deletion, cell growth assay) PMID:37787768
- atp25: atp25delta (deletion, cell growth assay) PMID:37787768
- atp3: atp3delta (deletion, cell growth assay) PMID:37787768
- atp4: atp4delta (deletion, cell growth assay) PMID:37787768
- atp7: atp7delta (deletion, cell growth assay) PMID:37787768
- avt5 (vacuolar amino acid transmembrane transporter Avt5): avt5delta (deletion, cell growth assay) PMID:37787768
- bag102: bag102delta (deletion, cell growth assay) PMID:37787768
- bch1: bch1delta (deletion, cell growth assay) PMID:37787768
- bdf2: bdf2delta (deletion, cell growth assay) PMID:37787768
- bit61: bit61delta (deletion, cell growth assay) PMID:37787768
- blt1: blt1delta (deletion, cell growth assay) PMID:37787768
- brl2: brl2delta (deletion, cell growth assay) PMID:37787768
- bst1: bst1delta (deletion, cell growth assay) PMID:37787768
- btf3: btf3delta (deletion, cell growth assay) PMID:37787768
- bud20: bud20delta (deletion, cell growth assay) PMID:37787768
- caa1 (aspartate aminotransferase): caa1delta (deletion, cell growth assay) PMID:37787768
- caf1: caf1delta (deletion, cell growth assay) PMID:37787768
- cam2: cam2delta (deletion, cell growth assay) PMID:37787768
- cap1: cap1delta (deletion, cell growth assay) PMID:37787768
- cay1: cay1delta (deletion, cell growth assay) PMID:37787768
- cbf12: cbf12delta (deletion, cell growth assay) PMID:37787768
- cbm1 (cellulose-binding domain-containing protein): cbm1delta (deletion, cell growth assay) PMID:37787768
- cbp1: cbp1delta (deletion, cell growth assay) PMID:37787768
- cbp8: cbp8delta (deletion, cell growth assay) PMID:37787768
- ccq1: ccq1delta (deletion, cell growth assay) PMID:37787768
- ccs1: ccs1delta (deletion, cell growth assay) PMID:37787768
- cdc73: cdc73delta (deletion, cell growth assay) PMID:37787768
- cdr1: cdr1delta (deletion, cell growth assay) PMID:37787768
- cfr1: cfr1delta (deletion, cell growth assay) PMID:37787768
- cgs2: cgs2delta (deletion, cell growth assay) PMID:37787768
- chl1: chl1delta (deletion, cell growth assay) PMID:37787768
- cho2: cho2delta (deletion, cell growth assay) PMID:37787768
- chp1: chp1delta (deletion, cell growth assay) PMID:37787768
- cid12: cid12delta (deletion, cell growth assay) PMID:37787768
- ckb1: ckb1delta (deletion, cell growth assay) PMID:37787768
- clr4: clr4delta (deletion, cell growth assay) PMID:37787768
- cmc2: cmc1delta (deletion, cell growth assay) PMID:37787768
- cnp3: cnp3delta (deletion, cell growth assay) PMID:37787768
- coq5: coq5delta (deletion, cell growth assay) PMID:37787768
- coq6: coq6delta (deletion, cell growth assay) PMID:37787768
- coq7: coq7delta (deletion, cell growth assay) PMID:37787768
- coq8: coq8delta (deletion, cell growth assay) PMID:37787768
- cor1: cor1delta (deletion, cell growth assay) PMID:37787768
- cox16: cox16delta (deletion, cell growth assay) PMID:37787768
- cox5: cox5delta (deletion, cell growth assay) PMID:37787768
- cox6: cox6delta (deletion, cell growth assay) PMID:37787768
- cox9: cox9delta (deletion, cell growth assay) PMID:37787768
- cpc2: cpc2delta (deletion, cell growth assay) PMID:37787768
- cps1: cps1delta (deletion, cell growth assay) PMID:37787768
- csn2: csn2delta (deletion, cell growth assay) PMID:37787768
- css1: css1delta (deletion, cell growth assay) PMID:37787768
- ctr1: ctr1delta (deletion, cell growth assay) PMID:37787768
- ctu2: ctu2delta (deletion, cell growth assay) PMID:37787768
- cwf12 (protein Cwf12): cwf12delta (deletion, cell growth assay) PMID:37787768
- cwf14: cwf14delta (deletion, cell growth assay) PMID:37787768
- cyc3: cyc3delta (deletion, cell growth assay) PMID:37787768
- cyk3: cyk3delta (deletion, cell growth assay) PMID:37787768
- cyp9: cyp9delta (deletion, cell growth assay) PMID:37787768
- dad1 (DASH complex subunit Dad1): dad1delta (deletion, cell growth assay) PMID:37787768
- dak1: dak1delta (deletion, cell growth assay) PMID:37787768
- dbl2 (DNA recombination protein Dbl2): dbl2delta (deletion, cell growth assay) PMID:37787768
- dbp7: dbp7delta (deletion, cell growth assay) PMID:37787768
- dbr1: dbr1delta (deletion, cell growth assay) PMID:37787768
- dcd1: dcd1delta (deletion, cell growth assay) PMID:37787768
- dcn1: dcn1delta (deletion, cell growth assay) PMID:37787768
- dcw1: dcw1delta (deletion, cell growth assay) PMID:37787768
- ddr48 (protein Ddr48): ddr48delta (deletion, cell growth assay) PMID:37787768
- dhm2: dhm2delta (deletion, cell growth assay) PMID:37787768
- dip1: dip1delta (deletion, cell growth assay) PMID:37787768
- dlc2: dlc2delta (deletion, cell growth assay) PMID:37787768
- dmc1: dmc1delta (deletion, cell growth assay) PMID:37787768
- dph1: dph1delta (deletion, cell growth assay) PMID:37787768
- dpp1: dpp1delta (deletion, cell growth assay) PMID:37787768
- dre4: dre4delta (deletion, cell growth assay) PMID:37787768
- dsc2: dsc2delta (deletion, cell growth assay) PMID:37787768
- dsc3: dsc3delta (deletion, cell growth assay) PMID:37787768
- dsc4: dsc4delta (deletion, cell growth assay) PMID:37787768
- dsd1: dsd1delta (deletion, cell growth assay) PMID:37787768
- dsk1 (SR protein-specific kinase Dsk1): dsk1delta (deletion, cell growth assay) PMID:37787768
- dss1: dss1delta (deletion, cell growth assay) PMID:37787768
- duc1 (protein duc1): duc1delta (deletion, cell growth assay) PMID:37787768
- duf89: duf89delta (deletion, cell growth assay) PMID:37787768
- duo1: duo1delta (deletion, cell growth assay) PMID:37787768
- eap1: eap1delta (deletion, cell growth assay) PMID:37787768
- eca39 (branched chain amino acid aminotransferase Eca39): eca39delta (deletion, cell growth assay) PMID:37787768
- ecm33: ecm33delta (deletion, cell growth assay) PMID:37787768
- efc25: efc25delta (deletion, cell growth assay) PMID:37787768
- efm4: efm4delta (deletion, cell growth assay) PMID:37787768
- ell1: ell1-1-353 (partial_amino_acid_deletion, Not assayed or wild type, cell growth assay) PMID:29043956
- elp3: elp3delta (deletion, cell growth assay) PMID:37787768
- emc1: emc1delta (deletion, cell growth assay) PMID:37787768
- eng1: eng1delta (deletion, cell growth assay) PMID:37787768
- eno101: eno101delta (deletion, cell growth assay) PMID:37787768
- ent3: ent3delta (deletion, cell growth assay) PMID:37787768
- ept1: ept1delta (deletion, cell growth assay) PMID:37787768
- erf2: erf2delta (deletion, cell growth assay) PMID:37787768
- erg28 (Erg28 protein): erg28delta (deletion, cell growth assay) PMID:37787768
- erp2: erp2delta (deletion, cell growth assay) PMID:37787768
- erp5: erp5delta (deletion, cell growth assay) PMID:37787768
- exo70: exo70delta (deletion, cell growth assay) PMID:37787768
- fan1: fan1delta (deletion, cell growth assay) PMID:37787768
- fft1: fft1delta (deletion, cell growth assay) PMID:37787768
- fft2: fft2delta (deletion, cell growth assay) PMID:37787768
- fhl1: fhl1delta (deletion, cell growth assay) PMID:37787768
- fkh2: fkh2delta (deletion, cell growth assay) PMID:37787768
- flx1 (FAD transporter): flx1delta (deletion, cell growth assay) PMID:37787768
- fma1: fma1delta (deletion, cell growth assay) PMID:37787768
- for3: for3delta (deletion, cell growth assay) PMID:37787768
- ftm4: ftm4delta (deletion, cell growth assay) PMID:37787768
- ftp105: hid1delta (deletion, cell growth assay) PMID:37787768
- gcn20: gcn20delta (deletion, cell growth assay) PMID:37787768
- gcs2: gcs2delta (deletion, cell growth assay) PMID:37787768
- gdh2: gdh2delta (deletion, cell growth assay) PMID:37787768
- gef2: gef2delta (deletion, cell growth assay) PMID:37787768
- gem1: gem1delta (deletion, cell growth assay) PMID:37787768
- ght5: ght5delta (deletion, cell growth assay) PMID:37787768
- ght8: ght8delta (deletion, cell growth assay) PMID:37787768
- git1 (C2 domain protein Git1): git1delta (deletion, cell growth assay) PMID:37787768
- git3: git3delta (deletion, cell growth assay) PMID:37787768
- gmh4: gmh4delta (deletion, cell growth assay) PMID:37787768
- gmh5: gmh5delta (deletion, cell growth assay) PMID:37787768
- gos1: gos1delta (deletion, cell growth assay) PMID:37787768
- got1: got1delta (deletion, cell growth assay) PMID:37787768
- gpa2: gpa2delta (deletion, cell growth assay) PMID:37787768
- gpd1: gpd1delta (deletion, cell growth assay) PMID:37787768
- grn1: grn1delta (deletion, cell growth assay) PMID:37787768
- grp1: grp1delta (deletion, cell growth assay) PMID:37787768
- grx2: grx2delta (deletion, cell growth assay) PMID:20085751
- grx5: grx5delta (deletion, cell growth assay) PMID:37787768
- gst4: gst4delta (deletion, cell growth assay) PMID:37787768
- gto1: gto1delta (deletion, cell growth assay) PMID:37787768
- hal3: hal3delta (deletion, cell growth assay) PMID:37787768
- hal4: hal4delta (deletion, cell growth assay) PMID:37787768
- hhp1: hhp1delta (deletion, cell growth assay) PMID:37787768
- hht2: hht2delta (deletion, cell growth assay) PMID:37787768
- hip4 (histone H3.3-H4 chaperone, HIR complex subunit Hip4): hip4delta (deletion, cell growth assay) PMID:37787768
- hit1: hit1delta (deletion, cell growth assay) PMID:37787768
- hnt1 (adenosine 5'-monophosphoramidase): hnt1delta (deletion, cell growth assay) PMID:37787768
- hob3: hob3delta (deletion, cell growth assay) PMID:37787768
- hpz2: hpz2delta (deletion, cell growth assay) PMID:37787768
- hrd1: hrd1delta (deletion, cell growth assay) PMID:37787768
- hsp9: hsp9delta (deletion, cell growth assay) PMID:22182414
- hst2: hst2delta (deletion, cell growth assay) PMID:37787768
- hut1: hut1delta (deletion, cell growth assay) PMID:37787768
- idp1: idp1delta (deletion, cell growth assay) PMID:37787768
- iec3: iec3delta (deletion, cell growth assay) PMID:37787768
- ies6 (Ino80 complex subunit Les6): ies6delta (deletion, cell growth assay) PMID:37787768
- ilv3 (dihydroxy-acid dehydratase): ilv3delta (deletion, cell growth assay) PMID:37787768
- imt3 (mannosyltransferase Imt3): imt3delta (deletion, cell growth assay) PMID:37787768
- ipk1: ipk1delta (deletion, cell growth assay) PMID:37787768
- itr1: itr1delta (deletion, cell growth assay) PMID:37787768
- jac1: jac1delta (deletion, cell growth assay) PMID:37787768
- kap111 (karyopherin Kap111): kap111delta (deletion, cell growth assay) PMID:37787768
- kap114: kap114delta (deletion, cell growth assay) PMID:37787768
- ker1: ker1delta (deletion, cell growth assay) PMID:37787768
- kgd1: kgd1delta (deletion, cell growth assay) PMID:37787768
- kin1 (MARK/PAR-1 kinase Kin1): kin1delta (deletion, cell growth assay) PMID:37787768
- kri1: kri1delta (deletion, cell growth assay) PMID:37787768
- kti12: kti12delta (deletion, cell growth assay) PMID:37787768
- lag1: lag1delta (deletion, cell growth assay) PMID:37787768
- ldb1: ldb1delta (deletion, cell growth assay) PMID:37787768
- lem2: lem2delta (deletion, cell growth assay) PMID:37787768
- leu5: leu5delta (deletion, cell growth assay) PMID:37787768
- lip2: lip2delta (deletion, cell growth assay) PMID:37787768
- llp1: llp1delta (deletion, cell growth assay) PMID:37787768
- ltv1: ltv1delta (deletion, cell growth assay) PMID:37787768
- lys12: lys12delta (deletion, cell growth assay) PMID:37787768
- mac1: mac1delta (deletion, cell growth assay) PMID:37787768
- mak2: mak2delta (deletion, cell growth assay) PMID:37787768
- mas5: mas5delta (deletion, cell growth assay) PMID:37787768
- mbx1: mbx1delta (deletion, cell growth assay) PMID:37787768
- mcp7: mcp7delta (deletion, cell growth assay) PMID:37787768
- mdm31: mdm31delta (deletion, cell growth assay) PMID:25483891
- med1: med1delta (deletion, cell growth assay) PMID:37787768
- med13: med13delta (deletion, cell growth assay) PMID:37787768
- met1: met1delta (deletion, cell growth assay) PMID:37787768
- meu29: meu29delta (deletion, cell growth assay) PMID:37787768
- meu34: meu34delta (deletion, cell growth assay) PMID:37787768
- mex67: mex67delta (deletion, cell growth assay) PMID:37787768
- mfc1: mfc1delta (deletion, cell growth assay) PMID:37787768
- mfm1 (M-factor precursor Mfm1): mfm1delta (deletion, cell growth assay) PMID:37787768
- mga2: mga2delta (deletion, cell growth assay) PMID:37787768
- mgr2: mgr2delta (deletion, cell growth assay) PMID:37787768
- mhf1: mhf1delta (deletion, cell growth assay) PMID:37787768
- mhf2: mhf2delta (deletion, cell growth assay) PMID:37787768
- mid2: mid2delta (deletion, cell growth assay) PMID:37787768
- mix23: mix23delta (deletion, cell growth assay) PMID:37787768
- mlh1: mlh1delta (deletion, cell growth assay) PMID:37787768
- mme1: mme1delta (deletion, cell growth assay) PMID:37787768
- mmt1: mmt1delta (deletion, cell growth assay) PMID:37787768
- moc3: moc3delta (deletion, cell growth assay) PMID:34984977; moc3delta (deletion, cell growth assay) PMID:37787768
- mpa1: mpa1delta (deletion, cell growth assay) PMID:34984977; mpa1delta (deletion, cell growth assay) PMID:37787768
- mpf2: mpf2delta (deletion, cell growth assay) PMID:37787768
- mph1: mph1delta (deletion, cell growth assay) PMID:37787768
- mre11: mre11delta (deletion, cell growth assay) PMID:37787768
- mrh5: mrh5delta (deletion, cell growth assay) PMID:37787768
- mrt4: mrt4delta (deletion, cell growth assay) PMID:37787768
- mrx21: mrx21delta (deletion, cell growth assay) PMID:37787768
- msc1: msc1delta (deletion, cell growth assay) PMID:37787768
- mso1: mso1delta (deletion, cell growth assay) PMID:37787768
- mtf2: mtf2delta (deletion, cell growth assay) PMID:37787768
- mtl3: mtl3delta (deletion, cell growth assay) PMID:37787768
- mto1: mto1delta (deletion, cell growth assay) PMID:37787768
- mub1: mub1delta (deletion, cell growth assay) PMID:37787768
- mus7: mus7delta (deletion, cell growth assay) PMID:37787768
- mus81: mus81+ (wild_type, Overexpression, cell growth assay) PMID:40594858
- mxr1: mxr1delta (deletion, cell growth assay) PMID:37787768
- mxr2: mxr2delta (deletion, cell growth assay) PMID:37787768
- myo1: myo1delta (deletion, cell growth assay) PMID:37787768
- myo52: myo52delta (deletion, cell growth assay) PMID:37787768
- myp2: myp2delta (deletion, cell growth assay) PMID:37787768
- naa35: naa35delta (deletion, cell growth assay) PMID:37787768
- nab2 (poly(A)-binding protein Nab2): nab2delta (deletion, cell growth assay) PMID:37787768
- nas6: nas6delta (deletion, cell growth assay) PMID:37787768
- nbs1: nbs1delta (deletion, cell growth assay) PMID:37787768
- nce103: nce103delta (deletion, cell growth assay) PMID:37787768
- new20 (protein new20): new20delta (deletion, cell growth assay) PMID:37787768
- ngg1: ngg1delta (deletion, cell growth assay) PMID:37787768
- nmd5: nmd5delta (deletion, cell growth assay) PMID:37787768
- nod1: nod1delta (deletion, cell growth assay) PMID:37787768
- nop16: nop16delta (deletion, cell growth assay) PMID:37787768
- nop52: nop52delta (deletion, cell growth assay) PMID:37787768
- npr2: npr2delta (deletion, cell growth assay) PMID:37787768
- nrm1: nrm1delta (deletion, cell growth assay) PMID:37787768
- nse5: nse5delta (deletion, cell growth assay) PMID:37787768
- num1: num1delta (deletion, cell growth assay) PMID:37787768
- nup37: nup37delta (deletion, cell growth assay) PMID:37787768
- nup60: nup60delta (deletion, cell growth assay) PMID:37787768
- nup61: nup61delta (deletion, cell growth assay) PMID:37787768
- nur1: nur1delta (deletion, cell growth assay) PMID:37787768
- nxt3: nxt3delta (deletion, cell growth assay) PMID:37787768
- odc1: odc1delta (deletion, cell growth assay) PMID:37787768
- odr1: odr1delta (deletion, cell growth assay) PMID:37787768
- oga1: oga1delta (deletion, cell growth assay) PMID:37787768
- ogm1: ogm1delta (deletion, cell growth assay) PMID:37787768
- ogm4: ogm4delta (deletion, cell growth assay) PMID:37787768
- oma1: oma1delta (deletion, cell growth assay) PMID:37787768
- osm1: osm1delta (deletion, cell growth assay) PMID:37787768
- otu1: otu1delta (deletion, cell growth assay) PMID:37787768
- pac2: pac2delta (deletion, cell growth assay) PMID:37787768
- pan2: pan2delta (deletion, cell growth assay) PMID:37787768
- pas1: pas1delta (deletion, cell growth assay) PMID:37787768
- pat10: pat10delta (deletion, cell growth assay) PMID:37787768
- pcc1: pcc1delta (deletion, cell growth assay) PMID:37787768
- pcs2: pcs2delta (deletion, cell growth assay) PMID:37787768
- pdc2: pdc2delta (deletion, cell growth assay) PMID:37787768
- pdi2: pdi2delta (deletion, cell growth assay) PMID:37787768
- pdi3: pdi3delta (deletion, cell growth assay) PMID:37787768
- pdk1: pdk1delta (deletion, cell growth assay) PMID:37787768
- pdp2: pdp2delta (deletion, cell growth assay) PMID:37787768
- pdr16: pdr16delta (deletion, cell growth assay) PMID:37787768
- pds5: pds5delta (deletion, cell growth assay) PMID:37787768
- pet1: pet1delta (deletion, cell growth assay) PMID:37787768
- pet127: pet127delta (deletion, cell growth assay) PMID:37787768
- pet801: pet801delta (deletion, cell growth assay) PMID:37787768
- pex5 (peroxisomal targeting signal receptor Pex5): pex5delta (deletion, cell growth assay) PMID:37787768
- pfd3: pfd3delta (deletion, cell growth assay) PMID:37787768
- pfd5: pfd5delta (deletion, cell growth assay) PMID:37787768
- pfd6: pfd6delta (deletion, cell growth assay) PMID:37787768
- pgl1 (6-phosphogluconolactonase): pgl1delta (deletion, cell growth assay) PMID:37787768
- pha2 (prephenate dehydratase Pha2): pha2delta (deletion, cell growth assay) PMID:37787768
- pho84: pho84delta (deletion, cell growth assay) PMID:37787768
- php3: php3delta (deletion, cell growth assay) PMID:37787768
- pht1: pht1delta (deletion, cell growth assay) PMID:37787768
- pib2: pib2delta (deletion, cell growth assay) PMID:37787768
- pka1: pka1delta (deletion, cell growth assay) PMID:37787768
- pkl1: pkl1delta (deletion, cell growth assay) PMID:37787768
- pku70: pku70delta (deletion, cell growth assay) PMID:38718864
- pnk1: pnk1delta (deletion, cell growth assay) PMID:37787768
- pof3: pof3delta (deletion, cell growth assay) PMID:37787768
- pom1: pom1delta (deletion, cell growth assay) PMID:37787768
- ppa1 (serine/threonine protein phosphatase PP2A catalytic subunit Ppa1): ppa1delta (deletion, cell growth assay) PMID:37787768
- ppk13: ppk13delta (deletion, cell growth assay) PMID:37787768
- ppk26: pan302delta (deletion, cell growth assay) PMID:37787768
- ppk27 (serine/threonine protein kinase Ppk27): ppk27delta (deletion, cell growth assay) PMID:37787768
- ppk29: ppk29delta (deletion, cell growth assay) PMID:37787768
- ppk38: ppk38delta (deletion, cell growth assay) PMID:37787768
- ppr1: ppr1delta (deletion, cell growth assay) PMID:37787768
